microRNA set: glycine receptor clustering (GO:0072579)
Species: Mus musculus
Database: miEAA, GO Annotations indirect mature

microRNAs (1):
- mmu-miR-340-5p
